# extracellular matrix assembly

Organism: Gallus gallus
Source: Gene Ontology annotations
Aspect: biological process
Evidence codes: IBA biological aspect of ancestor; IEA electronic annotation; ISS sequence or structural similarity

The aggregation, arrangement and bonding together of the extracellular matrix.

Genes annotated directly (6):
- ELN (elastin): involved in, IEA
- HAS2 (hyaluronan synthase 2): involved in, IBA; IEA; ISS
- HAS3 (hyaluronan synthase 3): involved in, IBA; IEA; ISS
- PRICKLE1 (prickle planar cell polarity protein 1): involved in, IEA
- QSOX1 (quiescin Q6 sulfhydryl oxidase 1): involved in, IBA; IEA
- QSOX2 (quiescin sulfhydryl oxidase 2): involved in, IBA

Further genes annotated to more specific terms (12):
A0A8V0ZAN4, FBLN5, FBN1, LAMB1, LAMB2, LAMB4, LOC101748153, MYH11, NTN4, NTN4L, PCMTD2, PXDN

Identifier: GO:0085029
Parent terms: is a cellular component assembly; is a extracellular matrix organization
Child terms with annotated genes: elastic fiber assembly (3); basement membrane assembly (9)
